Set: PC(20:4(5Z,8Z,11Z,14Z)/22:1(13Z))
Species: Homo sapiens
Database: Harmonizome dataset HMDB Metabolites of Enzymes
Link: http://www.hmdb.ca/metabolites/HMDB08447
Set type: metabolite
Association: protein-metabolite associations by manual literature curation
Measurement: association by literature curation

Genes (77):
ABCB4 APOA5 ARFGAP1 ATP10A ATP10B ATP10D ATP11A ATP11B ATP11C ATP8A1 ATP8A2 ATP8B1 ATP8B2 ATP8B3 ATP8B4 ATP9A BDH1 CEPT1 CHKA CHPT1 CLC LCAT LPCAT1 LPCAT2 LPCAT3
LRAT LYPLA1 LYPLA2 MOGAT2 PCTP PCYT1A PCYT1B PEBP1 PEBP4 PEMT PITPNA PITPNB PITPNM1 PITPNM2 PITPNM3 PLA2G10 PLA2G12A PLA2G12B PLA2G15 PLA2G1B PLA2G2A PLA2G2C PLA2G2D PLA2G2E PLA2G2F
PLA2G3 PLA2G4A PLA2G4B PLA2G4C PLA2G4D PLA2G4E PLA2G4F PLA2G5 PLA2G6 PLB1 PLCD3 PLD1 PLD2 PLD3 PLD4 PLD6 PLSCR1 PLSCR2 PLSCR3 PLSCR4 PLSCR5 PLTP PNPLA6 PTDSS1 SCGB1A1
SGMS1 SGMS2
